# mRNA base-pairing post-transcriptional repressor activity

Organism: Bos taurus
Source: Gene Ontology annotations
Aspect: molecular function
Evidence codes: IDA direct assay

A post-transcriptional repressor activity that acts by base-pairing with an mRNA to prevent gene expression. The binding can result in targeting the mRNA for degradation or interfering with mRNA translation resulting in post-transcriptional gene silencing.

Genes annotated directly (2):
- MIR124A-1 (microRNA mir-124a-1): enables, IDA (has input PTBP1; has input CCL2) PMID:24122720
- MIR29B-2 (microRNA mir-29b-2): enables, IDA (has input LPL; occurs in mammary gland epithelial cell; has input TDG; occurs in mammary gland epithelial cell) PMID:27854545

Identifier: GO:1903231
Synonyms: mRNA base-pairing posttranscriptional repressor activity; mRNA binding involved in post-transcriptional gene silencing; mRNA binding involved in quelling
Parent terms: is a sequence-specific mRNA binding
